Disease: dilated cardiomyopathy 1W
Species: Danio rerio
Database: Alliance of Genome Resources disease annotations
Description: A dilated cardiomyopathy that has material basis in mutation in the VCL gene on chromosome 10q22.2.
Identifier: DOID:0110446
Synonyms: CMD1W
Parent terms: is a monogenic disease; is a dilated cardiomyopathy
Evidence codes: IEA electronic annotation

Associated genes (2):
- vclb (vinculin b): implicated via orthology, IEA based on VCL (Hsa)
- vcla (vinculin a): implicated via orthology, IEA based on VCL (Hsa)
